Clostridium sporogenes: curated Gene Ontology annotations
Source: UniProt-GOA
Evidence codes: IDA direct assay

L-phenylalanine catabolic process (biological process, GO:0006559)
- fldI ((R)-phenyllactate dehydratase activator): involved in, IDA PMID:11967068
- fldC ((R)-phenyllactyl-CoA dehydratase beta subunit): involved in, IDA PMID:11967068
- fldA (Cinnamoyl-CoA:phenyllactate CoA-transferase): involved in, IDA PMID:10849007
- fldB ((R)-phenyllactyl-CoA dehydratase alpha subunit): involved in, IDA PMID:11967068

cinnamoyl-CoA:phenyllactate CoA-transferase activity (molecular function, GO:0043785)
- fldA: enables, IDA PMID:10849007

enzyme activator activity (molecular function, GO:0008047)
- fldI: enables, IDA PMID:11967068

hydro-lyase activity (molecular function, GO:0016836)
- fldC: enables, IDA PMID:11967068
- fldB: enables, IDA PMID:11967068
